Organism: Macaca mulatta
Source: Gene Ontology annotations
Aspect: molecular function
Evidence codes: IEA electronic annotation

Genes annotated directly (2):
- ATP2B4 (ATPase plasma membrane Ca2+ transporting 4): enables, IEA
- DDAH1 (dimethylarginine dimethylaminohydrolase 1): enables, IEA

GO term: nitric-oxide synthase inhibitor activity
Binds to and stops, prevents or reduces the activity of nitric oxide synthase.
Identifier: GO:0036487
Synonyms: nitric oxide synthase inhibitor activity; NOS inhibitor activity
Parent terms: is a enzyme inhibitor activity; is a nitric-oxide synthase regulator activity
